Compound: Pinostrobin chalcone
Species: Homo sapiens
Database: Probes & Drugs

Targets (5):
- CYP19A1 (cytochrome P450 family 19 subfamily A member 1): biochemical pActivity 4.79
- CYP2C19 (cytochrome P450 family 2 subfamily C member 19): biochemical pActivity 5.8
- CYP2C9 (cytochrome P450 family 2 subfamily C member 9): biochemical pActivity 5.7
- MAOA (monoamine oxidase A): biochemical pActivity 5.2
- MAOB (monoamine oxidase B): biochemical pActivity 5.0
